# TG(20:4(8Z,11Z,14Z,17Z)/22:4(7Z,10Z,13Z,16Z)/o-18:0)

Organism: Homo sapiens
Source: Harmonizome dataset HMDB Metabolites of Enzymes
Set type: metabolite
Association: protein-metabolite associations by manual literature curation
Measurement: association by literature curation

Genes (34):
- CPT2 (carnitine palmitoyltransferase 2)
- PNLIPRP2 (pancreatic lipase related protein 2 (gene/pseudogene))
- APOA4 (apolipoprotein A4)
- MOGAT3 (monoacylglycerol O-acyltransferase 3)
- MOGAT2 (monoacylglycerol O-acyltransferase 2)
- PNLIP (pancreatic lipase)
- DGAT1 (diacylglycerol O-acyltransferase 1)
- MOGAT1 (monoacylglycerol O-acyltransferase 1)
- APOC3 (apolipoprotein C3)
- APOA1 (apolipoprotein A1)
- LIPE (lipase E, hormone sensitive type)
- MTTP (microsomal triglyceride transfer protein)
- CD36 (CD36 molecule (CD36 blood group))
- CPT1B (carnitine palmitoyltransferase 1B)
- PLB1 (phospholipase B1)
- PNPLA3 (patatin like domain 3, 1-acylglycerol-3-phosphate O-acyltransferase)
- CETP (cholesteryl ester transfer protein)
- APOB (apolipoprotein B)
- LPL (lipoprotein lipase)
- PNLIPRP1 (pancreatic lipase related protein 1)
- MGLL (monoglyceride lipase)
- SLC27A1 (solute carrier family 27 member 1)
- APOE (apolipoprotein E)
- DGAT2 (diacylglycerol O-acyltransferase 2)
- P4HB (prolyl 4-hydroxylase subunit beta)
- APOA5 (apolipoprotein A5)
- LIPA (lipase A, lysosomal acid type)
- LIPC (lipase C, hepatic type)
- CEL (carboxyl ester lipase)
- CPT1A (carnitine palmitoyltransferase 1A)
- CES1 (carboxylesterase 1)
- LIPF (lipase F, gastric type)
- LIPG (lipase G, endothelial type)
- PNPLA4 (patatin like domain 4, phospholipase and triacylglycerol lipase)

Link: http://www.hmdb.ca/metabolites/HMDB55645
